cytokine receptor binding
Homo sapiens, Harmonizome dataset GO Molecular Function Annotations 2023

Interacting selectively and non-covalently with a cytokine receptor. (Gene Ontology, GO_0005126)

Link: http://amigo.geneontology.org/amigo/term/GO:0005126
Set type: molecular function
Association: gene-molecular function associations from curated gene annotations
Measurement: association by literature curation

Genes (101):
IL36B, PIBF1, INHBC, TGFBRAP1, SYK, VEGFA, SMAD3, IL36RN, IL23R, VEGFD, CD300LF, CSF1, IL12A, CSH2, TNFSF4, IFNA5, IL18, CCL21, PYCARD, TGFBR3, IL22, S100A14, JAK3, IFNA21, TLR9,
SOCS2, OSM, CSH1, IL12B, JAK2, USP15, CCRL2, IL4, CRLF1, LIF, TNFSF9, MYDGF, JAK1, IL36A, IFNA14, IL10, CNTF, IL37, OSMR, IFNL1, IL3, IL9, PRL, SH2B3, TRAF6,
IFNB1, LIFR, KITLG, CCL25, IFNW1, CXCL12, IL11, TLR5, SMAD2, EPO, AMH, TRIP6, ERAP1, IL1B, CCL19, FADD, CLCF1, IL23A, IL6R, IL1RAP, IL21, TNFSF11, PGF, SPRED1, IL12RB1,
IL1RN, IL20, TYK2, IL2, SPRED2, PXDN, IL34, IL6ST, XCL1, TSLP, IL31, DDT, GH1, TNFSF18, IFNA8, FKBP1A, CSHL1, TIMM50, ADAM17, CSF3, IL6, TGFB2, SDCBP, GH2, RHEX,
CCL5
